# T Cell Peripheral Blood Human

Organism: Homo sapiens
Source: Enrichr library CellMarker 2024
Set type: marker genes of a cell type
Resource: http://bio-bigdata.hrbmu.edu.cn/CellMarker/

Genes (48):
- BTLA (B and T lymphocyte associated)
- CCR2 (C-C motif chemokine receptor 2)
- CCR5 (C-C motif chemokine receptor 5)
- CCR6 (C-C motif chemokine receptor 6)
- CCR7 (C-C motif chemokine receptor 7)
- CD2 (CD2 molecule)
- CD247 (CD247 molecule)
- CD27 (CD27 molecule)
- CD274 (CD274 molecule)
- CD28 (CD28 molecule)
- CD3D (CD3 delta subunit of T-cell receptor complex)
- CD3E (CD3 epsilon subunit of T-cell receptor complex)
- CD3G (CD3 gamma subunit of T-cell receptor complex)
- CD4 (CD4 molecule)
- CD40LG (CD40 ligand)
- CD5 (CD5 molecule)
- CD6 (CD6 molecule)
- CD63 (CD63 molecule)
- CD69 (CD69 molecule)
- CD7 (CD7 molecule)
- CD8A (CD8 subunit alpha)
- CD8B (CD8 subunit beta)
- CTLA4 (cytotoxic T-lymphocyte associated protein 4)
- CXCR3 (C-X-C motif chemokine receptor 3)
- CXCR5 (C-X-C motif chemokine receptor 5)
- CXCR6 (C-X-C motif chemokine receptor 6)
- DPP4 (dipeptidyl peptidase 4)
- ENTPD1 (ectonucleoside triphosphate diphosphohydrolase 1)
- FCGR3A (Fc gamma receptor IIIa)
- GZMA (granzyme A)
- HAVCR2 (hepatitis A virus cellular receptor 2)
- IL2RA (interleukin 2 receptor subunit alpha)
- IL7R (interleukin 7 receptor)
- ITGA2B (integrin subunit alpha 2b)
- ITGAE (integrin subunit alpha E)
- KLRB1 (killer cell lectin like receptor B1)
- LAG3 (lymphocyte activating 3)
- LEF1 (lymphoid enhancer binding factor 1)
- LTB (lymphotoxin beta)
- PDCD1 (programmed cell death 1)
- PTPRC (protein tyrosine phosphatase receptor type C)
- SELL (selectin L)
- SELP (selectin P)
- TCF7 (transcription factor 7)
- TIGIT (T cell immunoreceptor with Ig and ITIM domains)
- TNFRSF4 (TNF receptor superfamily member 4)
- TNFRSF9 (TNF receptor superfamily member 9)
- ZBTB16 (zinc finger and BTB domain containing 16)
